SGSM2 (small G protein signaling modulator 2)
Homo sapiens, ChEA3 tissue library, all tissues

Content: genes co-expressed with the factor in samples of this tissue

Co-expressed genes (300):
MAPK8IP3, KIFC2, ACAP3, SNRNP70, SH3GLB2, LENG8, TMEM259, MAN2C1, TNK2, TAF1C, SBF1, NISCH, SH2B1, TSC2, ANAPC2, CIC, HDAC10, MINK1, ATN1, PPP1R12C, ZSWIM8, ARFGAP1, NEURL4, ZMIZ2, NUMA1,
NRBP2, SIN3B, IDUA, MIB2, TUBGCP6, RALGDS, TOM1L2, TAOK2, INTS1, CHD3, SLC25A29, KAT2A, PKD1, INPPL1, GDI1, MAPK11, RHOT2, WDR6, PNPLA7, LTBP3, RHPN1, ZNF316, HSF4, BTBD2, ABHD17A,
B4GALNT4, PKD1P1, MTA1, ENGASE, CAMTA2, MLLT6, TLE5, PLXNB1, TNRC18, SYNGAP1, SRRM2, DGKZ, RP11-958N24.1, CCNL2, PILRB, PRR12, NPDC1, ATXN7L3, FAM193B, HIP1R, MXD4, MTSS2, NCOR2, SYMPK, CLCN7,
DNAJB2, PLCG1, CUL9, CPSF1, CLASRP, ZC3H7B, MAP3K10, KMT2B, PIP5K1C, SCRIB, EVL, PLXNB3, SPATA20, CLSTN3, D2HGDH, AKT1, PLXNB2, REXO1, ULK1, AGAP3, TMEM94, PPP1R9B, MYO15B, SCAF1, ARHGEF17,
GAK, PTOV1, NPIPA1, CEP170B, CSNK1G2, TBC1D9B, FBXL19, MROH1, WASH2P, EML3, TNPO2, SF1, LMTK3, ABCA2, FHIP2B, DGKQ, RP11-514P8.6, DLG4, TNS2, ACIN1, PRRC2B, BRSK1, ZDHHC8, PI4KA, MAFK,
PLEKHM2, ARHGEF25, NSUN5P1, ATXN2L, RP11-1212A22.1, MEGF8, ABR, RUSF1, NPEPL1, MGRN1, CRACR2B, KLC2, OSBPL7, PACS2, GABBR1, CIRBP, FBRS, GIT1, ACADVL, WDTC1, INTS3, CABIN1, CDC42BPB, ZNF865, ADGRB2,
HDAC7, NLGN2, THRA, KDM5C, AKAP8L, RAI1, PPP1R16A, ADD1, ADAMTS10, PTPN23, FAM168A, MAPK8IP1, USF2, LZTS2, DNM2, LZTR1, ADGRL1, MAST2, OBSL1, ZFTRAF1, OGFR, AC255361.1, PPP6R2, MLLT1, CDK5RAP3,
PRRC2A, PCED1A, SPTAN1, EXOC7, CICP14, DCAF15, PCNX3, LDB1, MPRIP, AL589743.1, TEPSIN, DTX3, TMEM132A, INF2, CROCC, DENND4B, ATP13A1, PITPNM1, ARHGAP33, BAG6, DDR1, PACS1, FBRSL1, SPEG, SBNO2,
SKIC2, SHC2, TYK2, MZF1, GAA, ZER1, SUN2, RGL2, TMEM63A, UPF1, AC138969.4, PIEZO1, HGS, FBXO41, PDZD4, MOGS, ANO8, CAPN15, RP11-5A19.5, SKI, TTLL3, LMF2, SNPH, XAB2, FASTK,
NOXA1, DYNLL2, RP5-1187M17.10, DPP7, GNB1, CNTNAP1, PPFIA3, DVL1, DNAJC5, KDM4B, TPCN1, DUS1L, KCNH3, ERF, SEPTIN9, PFKL, DVL3, AP3D1, DUSP8, MICALL2, STMN3, CLIP2, PARP10, CDH24, AHSA2P,
PKD1P6, PTPA, CALM3, LRCH4, CTIF, DGCR2, SEPTIN5, PSD, ZBTB4, PHRF1, GGT7, AMDHD2, AP1G2, FBXL6, CPLX1, CUEDC1, ASPNAT, HCN2, MAN1B1, PKD1P5, BRF1, CTBP1, SUPT5H, RING1, CRTC1,
DAB2IP, ARHGEF1, STRN4, RBBP8NL, USP19, PNPLA6, BCL9L, SPPL2B, FBXL16, PPP6R1, MICAL3, LMNTD2, CCAR2, HID1, SLC22A17, SLC38A10, PHF1, ANKRD24, SPTBN2, ULK3, MAPKBP1, GNB2, ITPK1, RAB11B, ZNF358
